Organism: Homo sapiens
Source: TISSUES (Jensen lab), knowledge channel; confidence from 1 to 5
Aspect: BrendaTissueOBO

Genes annotated directly: confidence 4, UniProtKB-RC (444):
ABCA13 ABCA7 ACSM6 ACTC1 ADA ADA2 ADAMTS17 ADAT2 ADGRE1 ADGRG5 ADORA2A ADPRH ADPRM AGAP2 AIRE AKIRIN1 ALKBH3 ALKBH7 AMZ2 ANGPTL4 ANO9 ANP32E ANXA6 APBB1IP APCDD1
APIP ARFGAP1 ARGLU1 ARL5A ASCC2 ASCC3 ATAD3B ATF2 ATG10 ATG2A ATG2B ATP2A1 ATP5MF ATP5MG ATP5PD B3GNT7 B4DKV0_HUMAN BCL11B BEX2 BIRC2 BLOC1S6 BMI1 BMP5 BTAF1 BTN3A2
BUD31 C12orf57 C1orf159 C3orf52 CALCOCO2 CAMK4 CASP10 CASP4 CASP8 CCAR1 CCL25 CCL27 CCM2 CCND3 CCNF CCR2 CCR8 CCT4 CD163L1 CD164 CD1A CD1E CD27 CD3E CD4
CD5 CD99L2 CDIPT CDK7 CDKN2D CEP76 CFAP298 CHD3 CHEK1 CHRNA1 CHRNA3 CIZ1 CKAP2L COIL COLQ COPS7A CORO1A CRYGS CRYZL1 CSRNP3 CTSV CUL9 CUX1 CXCL12 CXCR3
CYP2U1 CYREN DAAM1 DCAF7 DCST2 DDR2 DDX43 DDX52 DENND1C DHX35 DIP2A DLG3 DMAC1 DMC1 DNASE1L2 DNTT DNTTIP1 DNTTIP2 DOCK7 DRG2 E2F8 EDEM1 EFHD1 EIF5A ENTREP1
EOGT ERG ESCO2 ESYT2 ETV7 EXOSC10 F2RL2 FBP1 FBXL12 FBXO3 FCHO1 FCSK FERMT3 FKBP3 FKBP4 FKBP5 FLI1 FOXN1 FXR1 FYTTD1 GABARAPL1 GALT GBP2 GET4 GFPT2
GINS4 GNA13 GNGT2 GPA33 GPR132 GPR183 GRAP2 GRB2 GSTT1 GTPBP8 GZMK H1-3 H3C1 H3C10 H3C11 H3C12 H3C2 H3C3 H3C4 H3C6 H3C7 H3C8 H7BYR5_HUMAN HAL HBA1
HBA2 HMCN2 HMMR HNRNPD HSD17B12 ICOS IFT74 IFT80 IGFALS IKBKB IKZF1 IKZF3 IL18R1 IL21R IL33R IL38 IL4R ILF2 IMPA1 INPP5K IRAG2 ITGB5 ITIH1 ITK ITM2A
JARID2 JPT1 KCNAB1 KCNJ5 KLHL6 KLRG2 KMT2C KMT5A KRT71 LAT LEF1 LETM1 LIG1 LIN9 LIPC LMF2 LPAR6 LRCH3 LY75 LYSMD4 MACROD2 MAEA MAGOH MARS1 MAST4
MAU2 MAX MCM10 METRNL METTL21A MIEF2 MMP19 MPP1 MR1 MRPL14 MRPS16 MRTFB MTX2 MUC15 MXD3 MYBL2 MYBPC1 MZB1 NADSYN1 NAP1L1 NAP1L2 NDUFA2 NEDD1 NEDD9 NEMF
NFKB2 NGFR NHEJ1 NIN NKIRAS2 NLRC4 NLRP6 ODF2L OR56B1 ORC3 OSBPL11 PARP15 PARP4 PARPBP PAX1 PDCD7 PDE7A PDRG1 PELI1 PERP PFDN1 PFDN5 PFKM PGM2 PHF6
PI4KA PIGA PITRM1 PKN1 PLA2G2F PLCG1 PLK4 PLP2 PLPP6 PLSCR4 PNN PNPO POP5 POU2F1 PPM1M PPP1R12C PQBP1 PRDM15 PRELID3A PRICKLE3 PRORP PRPS1 PRSS16 PRXL2B PSMB7
PSME3 PTCD1 PTCRA PTMA PTP4A2 PTPRCAP PTTG1 PTTG1IP RAB29 RAB37 RABGGTA RAC1 RAD17 RAG2 RALB RAN RBM38 RBM6 RGS1 RLIM RMDN1 RNF111 RNF207 RNPS1 RPE
RPL10 RPL24 RPL27 RPL32 RPL36 RPL38 RPL7 RPLP2 RPS11 RPS17 RPS20 RPS24 RRN3 RUBCN RUFY4 RWDD3 SAMSN1 SCAI SCML4 SEC24C SFI1 SIGLEC1 SIGLEC10 SIMC1 SIT1
SIVA1 SKA1 SLA2 SLC16A10 SLC17A8 SLC19A1 SLC1A5 SLC38A10 SLC46A2 SLMAP SMPD4 SNTB1 SNX20 SOX7 SPC24 SPIB SPIDR SPN SRP68 SRPRA SRSF5 ST6GAL1 STAG1 STAG2 STARD9
STK16 SYNE4 TCF4 TCF7 TCOF1 TESPA1 TFDP2 TGOLN2 THAP6 THEMIS THEMIS2 THUMPD2 TLR3 TMEM138 TMEM184B TMEM63B TMEM91 TMLHE TMPO TMSB10 TNFRSF18 TNFSF11 TP53INP1 TPGS1 TRAF3
TRAF5 TRAIP TRAM1 TREX1 TRIM21 TUT4 TXNRD1 UBAP2L UBE2F UBE2L6 UGDH UMODL1 USB1 UVSSA VDAC1 VMAC VPS26C VTCN1 VTI1A WEE2 WHAMM WNT10A XAF1 YWHAB YY1AP1
ZACN ZC3H14 ZDHHC3 ZFP62 ZFYVE27 ZFYVE28 ZKSCAN2 ZMAT5 ZNF135 ZNF140 ZNF175 ZNF304 ZNF615 ZNF620 ZNF675 ZNF788P ZNF823 ZNF839 ZSCAN30

Term: thymus
A glandular structure of largely lymphoid tissue that functions especially in the development of the body's immune system, is present in the young of most vertebrates typically in the upper anterior chest or at the base of the neck, and tends to atrophy in the adult.
Identifier: BTO:0001374
Parent terms: is a lymphoid tissue; is a endocrine gland; part of thorax; part of immune system
Child terms with annotated genes: thymocyte (8); thymic epithelium (1)
